Organism: Danio rerio
Source: FishEnrichr library GO Biological Process 2018
Set type: genes annotated to a Gene Ontology biological process

Genes (32):
- bsk146 (brain specific kinase 146)
- chuk (component of inhibitor of nuclear factor kappa B kinase complex)
- ercc3 (ERCC excision repair 3, TFIIH core complex helicase subunit)
- fyna (FYN proto-oncogene, Src family tyrosine kinase a)
- ilk (integrin linked kinase)
- mast2 (microtubule associated serine/threonine kinase 2)
- mast3b (microtubule associated serine/threonine kinase 3b)
- mknk1 (MAPK interacting serine/threonine kinase 1)
- pik3c3 (phosphatidylinositol 3-kinase, catalytic subunit type 3)
- pik3r4 (phosphoinositide-3-kinase, regulatory subunit 4)
- pimr105 (Pim proto-oncogene, serine/threonine kinase, related 105)
- pimr106 (Pim proto-oncogene, serine/threonine kinase, related 106)
- pimr108 (Pim proto-oncogene, serine/threonine kinase, related 108)
- pimr109 (Pim proto-oncogene, serine/threonine kinase, related 109)
- pimr212 (Pim proto-oncogene, serine/threonine kinase, related 212)
- pimr214 (Pim proto-oncogene, serine/threonine kinase, related 214)
- pimr69 (Pim proto-oncogene, serine/threonine kinase, related 69)
- pimr70 (Pim proto-oncogene, serine/threonine kinase, related 70)
- pimr78 (Pim proto-oncogene, serine/threonine kinase, related 78)
- pimr79 (Pim proto-oncogene, serine/threonine kinase, related 79)
- pimr80 (Pim proto-oncogene, serine/threonine kinase, related 80)
- pimr81 (Pim proto-oncogene, serine/threonine kinase, related 81)
- pimr82 (Pim proto-oncogene, serine/threonine kinase, related 82)
- pimr83 (Pim proto-oncogene, serine/threonine kinase, related 83)
- pimr85 (Pim proto-oncogene, serine/threonine kinase, related 85)
- pimr88 (Pim proto-oncogene, serine/threonine kinase, related 88)
- pkn1a (protein kinase N1a)
- pkn1b (protein kinase N1b)
- sgk2a (serum/glucocorticoid regulated kinase 2a)
- sgk2b (serum/glucocorticoid regulated kinase 2b)
- si:ch211-57m13
- tp53rk (TP53 regulating kinase)

Set: pimr76
